Organism: Homo sapiens
Source: Gene Ontology annotations
Aspect: molecular function
Evidence codes: IDA direct assay

Genes annotated directly (2):
- SCP2 (sterol carrier protein 2): enables, IDA (has input oleic acid) PMID:18465878
- FABP3: enables, IDA (has input oleate) PMID:3421901

GO term: oleic acid binding
Binding to oleic acid, the 18-carbon monounsaturated fatty acid (9Z)-octadec-9-enoic acid.
Identifier: GO:0070538
Parent terms: is a long-chain fatty acid binding
